Set: small ovary
Species: Mus musculus (genes given as human orthologs)
Database: Harmonizome dataset MPO Gene-Phenotype Associations
Description: reduced size of the female reproductive gland containing the germ cells (Mammalian Phenotype Ontology, MP_0001127)
Link: http://www.informatics.jax.org/searches/Phat.cgi?id=MP:0001127
Set type: phenotype
Association: gene-phenotype associations from phenotyping studies of knockout mice
Measurement: association by various assays depending on phenotype

Genes (109):
- ACOX1 (acyl-CoA oxidase 1)
- AHR (aryl hydrocarbon receptor)
- APC (APC regulator of Wnt signaling pathway)
- ASPM (assembly factor for spindle microtubules)
- ATM (ATM serine/threonine kinase)
- ATR (ATR checkpoint kinase)
- BRCA2 (BRCA2 DNA repair associated)
- CBX2 (chromobox 2)
- CCDC169-SOHLH2 (CCDC169-SOHLH2 readthrough)
- CDK2 (cyclin dependent kinase 2)
- CDK4 (cyclin dependent kinase 4)
- CFTR (CF transmembrane conductance regulator)
- CGA (glycoprotein hormones, alpha polypeptide)
- CLPP (caseinolytic mitochondrial matrix peptidase proteolytic subunit)
- CSF2 (colony stimulating factor 2)
- CYP27B1 (cytochrome P450 family 27 subfamily B member 1)
- DAZ2 (deleted in azoospermia 2)
- DAZAP1 (DAZ associated protein 1)
- DMC1 (DNA meiotic recombinase 1)
- DND1 (DND microRNA-mediated repression inhibitor 1)
- DRD2 (dopamine receptor D2)
- EWSR1 (EWS RNA binding protein 1)
- EXO1 (exonuclease 1)
- FANCA (FA complementation group A)
- FANCC (FA complementation group C)
- FANCG (FA complementation group G)
- FANCL (FA complementation group L)
- FIGLA (folliculogenesis specific bHLH transcription factor)
- FOXL2 (forkhead box L2)
- FOXN1 (forkhead box N1)
- FSHB (follicle stimulating hormone subunit beta)
- FSHR (follicle stimulating hormone receptor)
- FZD1 (frizzled class receptor 1)
- GADD45G (growth arrest and DNA damage inducible gamma)
- GALP (galanin like peptide)
- GDF9 (growth differentiation factor 9)
- GJA1 (gap junction protein alpha 1)
- GNPAT (glyceronephosphate O-acyltransferase)
- GNRH1 (gonadotropin releasing hormone 1)
- GNRHR (gonadotropin releasing hormone receptor)
- HELQ (helicase, POLQ like)
- HFM1 (helicase for meiosis 1)
- HMGA2 (high mobility group AT-hook 2)
- INHBA (inhibin subunit beta A)
- IRS2 (insulin receptor substrate 2)
- KISS1 (KiSS-1 metastasis suppressor)
- KISS1R (KISS1 receptor)
- KIT (KIT proto-oncogene, receptor tyrosine kinase)
- KITLG (KIT ligand)
- KL (klotho)
- LFNG (LFNG O-fucosylpeptide 3-beta-N-acetylglucosaminyltransferase)
- LHB (luteinizing hormone subunit beta)
- LHCGR (luteinizing hormone/choriogonadotropin receptor)
- LIN28A (lin-28 RNA binding posttranscriptional regulator A)
- LIPC (lipase C, hepatic type)
- MAD2L2 (mitotic arrest deficient 2 like 2)
- MARK2 (microtubule affinity regulating kinase 2)
- MCM8 (minichromosome maintenance 8 homologous recombination repair factor)
- MCPH1 (microcephalin 1)
- MEIOB (meiosis specific with OB-fold)
- MIDN (midnolin)
- MLH1 (mutL homolog 1)
- MSH4 (mutS homolog 4)
- MSH5 (mutS homolog 5)
- MST1R (macrophage stimulating 1 receptor)
- NANOS3 (nanos C2HC-type zinc finger 3)
- NHLH2 (nescient helix-loop-helix 2)
- NOBOX (NOBOX oogenesis homeobox)
- NOS1 (nitric oxide synthase 1)
- NOS3 (nitric oxide synthase 3)
- NPC1 (NPC intracellular cholesterol transporter 1)
- NPR2 (natriuretic peptide receptor 2)
- OTX1 (orthodenticle homeobox 1)
- POSTN (periostin)
- PRDM9 (PR/SET domain 9)
- PROKR2 (prokineticin receptor 2)
- PROP1 (PROP paired-like homeobox 1)
- PTGS2 (prostaglandin-endoperoxide synthase 2)
- PTH2 (parathyroid hormone 2)
- PTPN6 (protein tyrosine phosphatase non-receptor type 6)
- RAD21L1 (RAD21 cohesin complex component like 1)
- RANBP9 (RAN binding protein 9)
- REC8 (REC8 meiotic cohesin complex component)
- SAFB (scaffold attachment factor B)
- SGPL1 (sphingosine-1-phosphate lyase 1)
- SH2B1 (SH2B adaptor protein 1)
- SIRT1 (sirtuin 1)
- SOD1 (superoxide dismutase 1)
- SOX3 (SRY-box transcription factor 3)
- SPATA22 (spermatogenesis associated 22)
- SPO11 (SPO11 initiator of meiotic double strand breaks)
- SUN1 (Sad1 and UNC84 domain containing 1)
- SYCE1 (synaptonemal complex central element protein 1)
- SYCE2 (synaptonemal complex central element protein 2)
- SYCE3 (synaptonemal complex central element protein 3)
- SYCP1 (synaptonemal complex protein 1)
- TAF4B (TATA-box binding protein associated factor 4b)
- TBPL2 (TATA-box binding protein like 2)
- TET1 (tet methylcytosine dioxygenase 1)
- TEX12 (testis expressed 12)
- TIAL1 (TIA1 cytotoxic granule associated RNA binding protein like 1)
- TRIP13 (thyroid hormone receptor interactor 13)
- UBB (ubiquitin B)
- UBE3A (ubiquitin protein ligase E3A)
- VGF (VGF nerve growth factor inducible)
- WWOX (WW domain containing oxidoreductase)
- YBX2 (Y-box binding protein 2)
- ZGLP1 (zinc finger GATA like protein 1)
- ZP3 (zona pellucida glycoprotein 3)
